Organism: Arabidopsis thaliana
Source: Gene Ontology annotations
Aspect: biological process
Evidence codes: IBA biological aspect of ancestor; IMP mutant phenotype

Genes annotated directly (1):
- EHD2 (EPS15 homology domain 2): involved in, IMP PMID:19936242

Genes annotated directly: involved in, IBA (14):
- RAC10 (RAC-like 10)
- RAC2 (RAC-like 2)
- RAC6 (RAC-like 6)
- LST8-1 (Transducin/WD40 repeat-like superfamily protein)
- ARAC5 (RAC-like GTP binding protein 5)
- RAC3 (RAC-like 3)
- ROP9 (RHO-related protein from plants 9)
- ARAC9 (RAC-like 9)
- AT1G03150 (Acyl-CoA N-acyltransferases (NAT) superfamily protein)
- ROP1 (RHO-related protein from plants 1)
- ARAC1 (RAC-like 1)
- LST8-2 (Transducin/WD40 repeat-like superfamily protein)
- ROP2 (RHO-related protein from plants 2)
- ROP10 (RHO-related protein from plants 10)

Further genes annotated to more specific terms (23):
VLN1 VLN4 WAVE5 AT2G43800 AT5G65274 AFH1 FH19 BRK1 CPB VAB1 PIR121 VAB2 WAVE2 VLN5 SPK1 SCAR2 SCAR4 VAB3 CRK AT2G34150 RIC4 CPA RIC3

GO term: regulation of actin cytoskeleton organization
Any process that modulates the frequency, rate or extent of the formation, arrangement of constituent parts, or disassembly of cytoskeletal structures comprising actin filaments and their associated proteins.
Identifier: GO:0032956
Synonyms: regulation of actin cytoskeleton organisation
Parent terms: is a regulation of actin filament-based process; is a regulation of cytoskeleton organization
Regulates: regulates actin cytoskeleton organization
Child terms with annotated genes: regulation of actin filament length (19); regulation of actin filament organization (24)
